# positive regulation of inflammatory response (GO:0050729)

Organism: Rattus norvegicus
Source: miEAA, GO Annotations indirect mature

microRNAs (16):
rno-miR-499-5p, rno-miR-195-5p, rno-miR-199a-5p, rno-miR-203a-3p, rno-miR-144-3p, rno-miR-214-3p, rno-miR-1-3p, rno-miR-218a-5p, rno-miR-21-5p, rno-miR-181a-5p, rno-miR-27a-3p, rno-miR-208b-3p, rno-miR-344b-1-3p, rno-miR-181c-5p, rno-miR-29a-3p, rno-miR-182
